positive regulation of syncytium formation by plasma membrane fusion
Canis lupus familiaris, Gene Ontology annotations

Any process that increases the frequency, rate or extent of the formation of a syncytium, a mass of cytoplasm containing several nuclei enclosed within a single plasma membrane, by the fusion of the plasma membranes of two or more individual cells.

Identifier: GO:0060143
Parent terms: is a positive regulation of cellular component organization; is a regulation of syncytium formation by plasma membrane fusion
Regulates: positively regulates syncytium formation by cell-cell fusion
Child terms with annotated genes: positive regulation of macrophage fusion (2); positive regulation of myoblast fusion (4)
Aspect: biological process
Evidence codes: IEA electronic annotation

Genes annotated directly (2):
- CAMK1 (calcium/calmodulin dependent protein kinase I): involved in, IEA
- RAPGEF3 (Rap guanine nucleotide exchange factor 3): involved in, IEA

Further genes annotated to more specific terms (6):
EHD1, DCSTAMP, TYROBP, ADGRB1, MYOD1, MAPK14
